# NFAT involvement in hypertrophy of the heart

Organism: Homo sapiens
Source: Enrichr library BioPlanet 2019
Set type: genes taking part in a curated pathway
Resource: https://tripod.nih.gov/bioplanet/

Genes (69):
ACTA1 ADSS2 AGT AKT1 ALOX15B ATP2A1 ATP2A2 ATP2A3 CALM1 CALM2 CALM3 CALR CAMK1 CAMK1G CAMK2B CAMK4 CAMKK1 CAMKK2 CREBBP CSNK1A1 CTF1 EDN1 ELSPBP1 F2 FGF2
GATA4 GRB2 GSK3B HAND1 HAND2 HBEGF HDAC5 HDAC9 HRAS IGF1 LIF MAP2K1 MAPK1 MAPK14 MAPK3 MAPK8 MEF2C MYH2 MYL2 NFATC1 NFATC2 NFATC3 NFATC4 NKX2-5 NPPA
PDPK1 PIK3CA PIK3CG PIK3R1 PPP3CA PPP3CB PPP3CC PRKACB PRKACG PRKAR1A PRKAR1B PRKAR2A PRKAR2B RAF1 RPS6KB1 SHC1 SOS1 TNF YWHAH
